# porphyrin-containing compound metabolic process

Organism: Mus musculus
Source: Gene Ontology annotations
Aspect: biological process
Evidence codes: IDA direct assay; IEA electronic annotation; IGI genetic interaction; IMP mutant phenotype; ISO sequence orthology

The chemical reactions and pathways involving any member of a large group of derivatives or analogs of porphyrin. Porphyrins consists of a ring of four pyrrole nuclei linked each to the next at their alpha positions through a methine group.

Genes annotated directly (12):
- Abcb6 (ATP-binding cassette, sub-family B member 6): involved in, IDA PMID:27507172; IEA; ISO
- Abcg2 (ATP binding cassette subfamily G member 2 (Junior blood group)): acts upstream of or within, IMP (occurs in liver) PMID:17314268; IMP (occurs in Harderian gland) PMID:17314268; IMP (occurs in hepatocyte) PMID:23954234
- Slc11a2 (solute carrier family 11 (proton-coupled divalent metal ion transporters), member 2): acts upstream of or within, IMP PMID:4404581
- Alas1 (aminolevulinic acid synthase 1): involved in, IEA
- Alas2 (aminolevulinic acid synthase 2, erythroid): involved in, IEA
- Urod (uroporphyrinogen decarboxylase): involved in, IEA; ISO
- Hmbs (hydroxymethylbilane synthase): involved in, ISO
- Eif2ak1 (eukaryotic translation initiation factor 2 alpha kinase 1): acts upstream of or within, IGI with Fech PMID:15931390
- Slco1b2 (solute carrier organic anion transporter family, member 1b2): acts upstream of or within, IMP (occurs in liver) PMID:18413659
- Cyp1a1 (cytochrome P450, family 1, subfamily a, polypeptide 1): involved in, ISO; IEA
- Cyp1a2 (cytochrome P450, family 1, subfamily a, polypeptide 2): acts upstream of or within, IMP PMID:11274970; IMP PMID:9461503
- Fech (ferrochelatase): acts upstream of or within, IGI with Eif2ak1 PMID:15931390

Further genes annotated to more specific terms (33):
- Abcb10 (ATP-binding cassette, sub-family B member 10)
- Abcc2 (ATP-binding cassette, sub-family C member 2)
- Alad (aminolevulinate, delta-, dehydratase)
- Ank1 (ankyrin 1, erythroid)
- Atp5if1 (ATP synthase inhibitory factor subunit 1)
- Bdh2 (3-hydroxybutyrate dehydrogenase, type 2)
- Blvra (biliverdin reductase A)
- Blvrb (biliverdin reductase B)
- Cox10 (heme A:farnesyltransferase cytochrome c oxidase assembly factor 10)
- Cox15 (cytochrome c oxidase assembly protein 15)
- Cpox (coproporphyrinogen oxidase)
- Cyb5r4 (cytochrome b5 reductase 4)
- Cyp2a5 (cytochrome P450, family 2, subfamily a, polypeptide 5)
- Flvcr1 (feline leukemia virus subgroup C cellular receptor 1)
- Fxn (frataxin)
- Hebp1 (heme binding protein 1)
- Hemgn (hemogen)
- Hmox1 (heme oxygenase 1)
- Hmox2 (heme oxygenase 2)
- Hnf1a (HNF1 homeobox A)
- Hpx (hemopexin)
- Ireb2 (iron responsive element binding protein 2)
- Pgrmc1 (progesterone receptor membrane component 1)
- Ppox (protoporphyrinogen oxidase)
- Rsad1 (radical S-adenosyl methionine domain containing 1)
- Slc48a1 (solute carrier family 48 (heme transporter), member 1)
- Slco1a6 (solute carrier organic anion transporter family, member 1a6)
- Snx3 (sorting nexin 3)
- Spta1 (spectrin alpha, erythrocytic 1)
- Sptb (spectrin beta, erythrocytic)
- Tmem14c (transmembrane protein 14C)
- Ugt1a1 (UDP glucuronosyltransferase 1 family, polypeptide A1)
- Uros (uroporphyrinogen III synthase)

Identifier: GO:0006778
Parent terms: is a tetrapyrrole metabolic process
Child terms with annotated genes: porphyrin-containing compound biosynthetic process (28); porphyrin-containing compound catabolic process (8); heme metabolic process (36); uroporphyrinogen III metabolic process (2)
